Organism: Homo sapiens
Source: TargetScanHuman 8.0
Method: default predictions from seed matches in 3' UTRs; a lower score predicts stronger repression

Cumulative weighted context++ score -0.4 or lower (74):
- AC097381.1
- AK4 (adenylate kinase 4)
- ALPL (alkaline phosphatase, biomineralization associated)
- ANKRD13C (ankyrin repeat domain 13C)
- AP1S1 (adaptor related protein complex 1 subunit sigma 1)
- AP1S2 (adaptor related protein complex 1 subunit sigma 2)
- AP2A2 (adaptor related protein complex 2 subunit alpha 2)
- B3GNT5 (UDP-GlcNAc:betaGal beta-1,3-N-acetylglucosaminyltransferase 5)
- BIN1 (bridging integrator 1)
- C9orf72 (C9orf72-SMCR8 complex subunit)
- CACNG2 (calcium voltage-gated channel auxiliary subunit gamma 2)
- CAMK1 (calcium/calmodulin dependent protein kinase I)
- CCNY (cyclin Y)
- CHD5 (chromodomain helicase DNA binding protein 5)
- CHP1 (calcineurin like EF-hand protein 1)
- COX5A (cytochrome c oxidase subunit 5A)
- CTB-186H2.3
- DHH (desert hedgehog signaling molecule)
- DNAJC13 (DnaJ heat shock protein family (Hsp40) member C13)
- DNM2 (dynamin 2)
- DRAP1 (DR1 associated protein 1)
- DVL3 (dishevelled segment polarity protein 3)
- ELOVL6 (ELOVL fatty acid elongase 6)
- EPHA5 (EPH receptor A5)
- EPHA7 (EPH receptor A7)
- EPHB6 (EPH receptor B6)
- FGF20 (fibroblast growth factor 20)
- FHIP1B (FHF complex subunit HOOK interacting protein 1B)
- FOXC1 (forkhead box C1)
- GATD3 (glutamine amidotransferase class 1 domain containing 3)
- HELLS (helicase, lymphoid specific)
- HHEX (hematopoietically expressed homeobox)
- HMGA2 (high mobility group AT-hook 2)
- HSD17B2 (hydroxysteroid 17-beta dehydrogenase 2)
- JRKL (JRK like)
- KLLN (killin, p53 regulated DNA replication inhibitor)
- LRMDA (leucine rich melanocyte differentiation associated)
- LSM5 (LSM5 homolog, U6 small nuclear RNA and mRNA degradation associated)
- MAPRE2 (microtubule associated protein RP/EB family member 2)
- MRPS17 (mitochondrial ribosomal protein S17)
- NAA40 (N-alpha-acetyltransferase 40, NatD catalytic subunit)
- NDRG3 (NDRG family member 3)
- NRBF2 (nuclear receptor binding factor 2)
- NXPH4 (neurexophilin 4)
- PDE3A (phosphodiesterase 3A)
- PHOX2B (paired like homeobox 2B)
- PIK3CB (phosphatidylinositol-4,5-bisphosphate 3-kinase catalytic subunit beta)
- PSME1 (proteasome activator subunit 1)
- RAB22A (RAB22A, member RAS oncogene family)
- RIMS2 (regulating synaptic membrane exocytosis 2)
- RSPO4 (R-spondin 4)
- SAMD5 (sterile alpha motif domain containing 5)
- SDHAF1 (succinate dehydrogenase complex assembly factor 1)
- SEC61A2 (SEC61 translocon subunit alpha 2)
- SF3B1 (splicing factor 3b subunit 1)
- SFXN2 (sideroflexin 2)
- SLC37A3 (solute carrier family 37 member 3)
- SLC43A1 (solute carrier family 43 member 1)
- SMIM13 (small integral membrane protein 13)
- SMOC1 (SPARC related modular calcium binding 1)
- SOX4 (SRY-box transcription factor 4)
- SPRYD7 (SPRY domain containing 7)
- SRP19 (signal recognition particle 19)
- SSRP1 (structure specific recognition protein 1)
- ST7 (suppression of tumorigenicity 7)
- TMEM218 (transmembrane protein 218)
- TPT1 (tumor protein, translationally-controlled 1)
- TTYH1 (tweety family member 1)
- UFD1 (ubiquitin recognition factor in ER associated degradation 1)
- VWA8 (von Willebrand factor A domain containing 8)
- XKR9 (XK related 9)
- ZFP91 (ZFP91 zinc finger protein, atypical E3 ubiquitin ligase)
- ZNF521 (zinc finger protein 521)
- ZNF638 (zinc finger protein 638)

Score from -0.4 to -0.2 (208):
ARHGAP30, SIRT1, CREB5, SZRD1, SMIM10, CDH4, JPH3, ACSL4, ARCN1, ARHGAP29, VEZT, BCL2, ANGPT1, PPP3R1, MCCD1, SASS6, NOVA1, DMTF1, CCNT2, TNRC6B, ETV3, SOWAHC, SERINC3, GCNT2, HAPLN1,
FGF18, RAP2C, STX12, DPF1, CHST9, SGIP1, PRRX1, NR3C2, ISM1, MAP3K3, COL5A3, KCNA3, NSD3, AKAP1, TFEC, TPM3, DPYSL3, MGAT3, HSPH1, GPR50, CCDC40, CCDC6, RBBP5, PRR15L, SLC25A35,
MMGT1, MAP1LC3B, SDHD, SLC44A5, TPRG1L, ZNF654, WDR82, HOXC8, TENM1, TMOD3, ATF2, SLA2, REEP1, PALM2AKAP2, UMAD1, VAPB, MTMR7, AP3M1, PRR11, NBR1, SPRY3, FRS2, YARS1, SETBP1, MEIS1,
RNF217, VAX2, HAPSTR1, BMPR1A, SCRT2, NEUROG2, KLF12, EBF2, FJX1, ABRAXAS2, ELAVL3, NR4A2, MOCS2, RNF170, CCND2, EAF1, CAMK2D, SLC25A24, MLLT3, HMGB1, ARHGAP10, RTKN2, HAS2, ZNF48, CTNNBIP1,
TRIM41, JARID2, TMEM87B, SSR3, NCOA7, ADD3, AFAP1, CPNE8, TFAM, RHOBTB1, POU3F2, DEDD2, MANEAL, SLC35B3, MAFG, MALL, EFNB3, LRRC8D, AC026310.1, IGFBP5, NEXMIF, TMEM64, LMOD3, RUNX2, NCKAP1L,
EDEM1, NUAK1, TGFBR2, VHL, DNAJB4, SLC16A6, LINC03042, KXD1, IPO8, MAN1A2, CLIP4, PLAG1, DR1, MTMR6, DCUN1D3, LEPROT, HCAR2, KMT5A, ESRRG, SPRED1, BCL2L2, ACADL, KHDRBS3, MARCHF3, SYNJ2BP,
TCF4, ARL8B, AL033381.1, GDNF, PRRG1, EFEMP2, PPM1K, PHF20, EZR, MYO10, FNIP1, JAK2, ANKRD13A, GMPS, HMGA2-AS1, HASPIN, FAM168B, CBFA2T3, RSPO3, SAMD12, TCF12, RHOT1, CBFB, PDE4A, ARL4C,
ARHGEF37, AGBL4, TMBIM1, CORO1C, ZBTB7C, TENT5A, ZNF629, CSRNP2, TMEM178B, NSG1, TOMM70, ARX, LAMP1, CHN2, DUSP19, CA11, SOX11, TOX3, HGSNAT, FBN2, ZDHHC14, YWHAZ, ZCCHC24, RHOBTB3, RRAGC,
HCAR3, PRXL2C, EPHB2, FAM86B1, SLC39A11, SPARC, NBEA, HMX1

Score weaker than -0.2, or not scored (505):
AAK1, ABCG8, AC068987.1, ADAMTS5, ADAMTS9, ADARB2, ADCY6, AGAP2, AGO1, AGO3, AGPAT4, AHSA2P, AIP, ALDH6A1, ANGPTL2, ANKFY1, ANKH, ANKRD12, ANXA11, AP5M1, ARAP2, ARHGAP26, ARHGAP5, ARHGEF33, ARID3B,
ARL5A, ARL5B, ARRB1, ASXL3, ATG7, ATP2B1, ATP8B1, ATXN1, ATXN7L1, B3GNT1, BARX2, BAZ2A, BCAP29, BCL11B, BCL7A, BCL9, BCL9L, BDNF, BHLHE22, BICC1, BIRC6, BLOC1S5, BMAL2, BMP2, BNC2,
BNIP2, BRD4, BRPF3, BTAF1, BTBD1, BTBD7, BZW1, CACNA1C, CAMK1D, CAPN14, CAPRIN1, CASP9, CASTOR2, CCDC120, CCDC59, CCNDBP1, CCPG1, CCSER1, CD180, CDC73, CDH11, CDH2, CDK13, CDX2, CDYL2,
CELSR3, CIAO1, CIMAP1D, CLCN5, CNTNAP2, COG8, COX15, CPD, CPE, CPEB4, CPOX, CREB1, CRKL, CRTAP, CSRNP3, CTDSPL2, CTH, CUL4B, DBH, DCAF16, DCAF8, DCC, DCP1A, DCX, DDI2,
DDRGK1, DDX18, DDX4, DENR, DESI1, DGKG, DIS3, DLG1, DLG5, DNAAF9, DNAJB1, DNAL1, DNMBP, DRG1, DTD2, DTX1, DTX4, DUSP6, DYNC1LI2, DYNLL1, DYNLL2, DYRK1A, EEF1E1, EEF2KMT, EFNA5,
EIF1, EIF4EBP2, ELAPOR2, ELAVL2, ELAVL4, ELF2, ELL2, ELMOD3, EPC2, EPS8, ERBIN, ERGIC1, ESR1, ESR2, ESYT2, EVX2, EXOC6B, FAM107B, FAM117B, FAM76A, FAM86C1P, FANCB, FARP1, FAT3, FBXO41,
FBXO45, FBXO9, FBXW7, FHL5, FKBP15, FLT3, FOXK2, FRAS1, FRMD5, FTO, FUBP3, FZD8, G3BP1, GABBR2, GABRB3, GAN, GAPVD1, GCC1, GDF7, GET4, GGA2, GLIS3, GMEB1, GNAQ, GPBP1L1,
GPM6A, GPRC5B, GPT2, GRAMD1B, GRAMD4, GRIN2B, GSPT1, GSTM3, GTPBP2, GUCD1, GXYLT2, HAUS5, HDAC9, HELZ, HGF, HMGCR, HNRNPA2B1, HOOK3, HSPA13, HSPA4L, HYCC1, IGF2BP3, IGF2R, IGSF3, IL1RAPL1,
IL6R, INO80D, INPP4A, INSM1, IPO5, IRF2BP2, IRF6, ISL2, ITGA11, ITPR1, KANSL2, KCNA1, KCNC2, KCND3, KCNK5, KCTD20, KHDRBS1, KLF3, KLHL11, KLHL13, KMT2D, KREMEN1, LARP4B, LCOR, LDB3,
LEMD3, LGR4, LIN28A, LIPH, LIPT2, LNPEP, LRP2, LRP8, LRRC40, LRRC55, LRRC58, LRRC8C, LSAMP, M6PR, MAP1B, MAPK1, MARCKS, MBD1, MBD5, MBNL1, MBTPS2, MCC, MEIS2, METAP1, MEX3A,
MIDEAS, MIER3, MLXIP, MMAA, MON2, MPZ, MRPL17, MRPL35, MSL2, MXI1, MYO18A, MYO1C, MYT1L, NABP1, NAV1, NCEH1, NEK6, NEMP1, NFAT5, NFATC3, NFIA, NFIC, NGDN, NIPBL, NKRF,
NMT1, NOS1AP, NOTCH2, NPAS3, NR3C1, NRARP, NRG3, NRP1, NXF1, NYAP2, OGT, OPCML, OSTF1, P2RX7, P3H2, P4HB, PAK3, PCGF3, PCYT1B, PDF, PDPR, PEG10, PERP, PHF13, PHF19,
PHLPP2, PI4K2A, PIGV, PIK3C2B, PIP4K2B, PLAA, PLEKHG3, PLXDC2, PLXNA2, POFUT4, POLA1, POLI, POLR2F, PPARGC1A, PPM1E, PPP1CC, PPP1R9A, PPP6C, PPTC7, PRDM6, PRKCI, PRMT6, PRPF38B, PTGFRN, PTGIS,
PTGR3, PTPRD, PTPRG, PTPRJ, QTMAN, RAB10, RAB14, RAB1A, RAB33B, RABGAP1L, RALGPS2, RANBP2, RAP1GAP2, RASSF5, RBM24, RBM28, RBM7, RCOR1, RELT, RERE, RICTOR, RIMKLA, RIN3, RNF157, RNF24,
ROBO1, ROR1, RORB, RP11-343C2.12, RP11-796G6.2, RPRD2, RPS6KA3, RPS6KA5, RPS6KC1, RREB1, RRM2, RSRC2, RUBCN, RUNX1T1, SACK1F, SATB2, SCML2, SCN4A, SCO1, SCOC, SDHAF4, SEC22A, SEC22C, SEC24D, SEC31B,
SEPTIN11, SFMBT2, SGCZ, SGPL1, SH3BP5, SH3PXD2A, SHC1, SIM1, SIN3A, SKI, SLC12A6, SLC17A7, SLC24A2, SLC25A21, SLC30A10, SLC38A9, SLC39A14, SLC43A2, SLC4A4, SLC4A8, SLC5A1, SLF2, SLITRK4, SMAD6, SMARCA5,
SMC2, SMIM14, SNX18, SOCS7, SORT1, SOX14, SP6, SPCS1, SPOP, SRPK2, SSBP3, STOX2, STRIP2, SYNCRIP, TAF5L, TANC2, TAOK1, TBX20, TCEANC2, TCF7L1, TET2, TFAP2A, TFAP2B, TG, TGFBR1,
TGFBRAP1, TGOLN2, THBS2, THSD4, TIAL1, TICAM2, TIGAR, TLK1, TLR6, TMED7-TICAM2, TMEM164, TMEM181, TMEM255A, TMEM86A, TMT1A, TNFRSF8, TNIK, TP53INP1, TPPP, TRAM2, TRIM13, TRIM24, TRIM44, TRIM71, TRIP12,
TRPC5, TRPM3, TRPS1, TSKU, TTC28, TUB, TUT4, UBA2, UBA6, UBE2H, UBE2J1, UBE2R2, UBN2, UBP1, UNC5B, USP47, UTP4, VASH1, VWC2, WDFY2, WDFY3, WEE1, WNK1, WNT4, WWC3,
XKR7, XPO4, XPO5, XRN1, YIPF6, YPEL2, ZBTB20, ZBTB21, ZBTB34, ZBTB7A, ZBTB8B, ZC3H4, ZC3H8, ZCCHC14, ZDHHC17, ZEB1, ZFHX3, ZFHX4, ZFP62, ZNF146, ZNF148, ZNF23, ZNF282, ZNF335, ZNF423,
ZNF462, ZNF660, ZNF699, ZNRF1, ZNRF3

microRNA family: miR-204-5p/211-5p (seed UCCCUUU)
Members: hsa-miR-204-5p UUCCCUUUGUCAUCCUAUGCCU; hsa-miR-211-5p UUCCCUUUGUCAUCCUUCGCCU
